DNA replication termination
Saccharomyces cerevisiae S288C, Gene Ontology annotations

The process in which DNA replication at a replication fork ceases; occurs when the replication fork reaches a specific termination site or when two replication forks meet.

Identifier: GO:0006274
Parent terms: is a DNA metabolic process; part of DNA-templated DNA replication
Child terms with annotated genes: cell cycle DNA replication termination (2)
Aspect: biological process
Evidence codes: IDA direct assay

Genes annotated directly (3):
- CDC48 (AAA family ATPase CDC48): involved in, IDA PMID:31509741
- NPL4 (nuclear protein localization protein 4): involved in, IDA PMID:31509741
- UFD1 (polyubiquitin-binding protein UFD1): involved in, IDA PMID:31509741

Further genes annotated to more specific terms (1):
DIA2
